# decreased protein kinase activity during mitotic S phase

Organism: Schizosaccharomyces pombe
Source: PomBase single-locus phenotype annotations

A molecular function phenotype in which the observed rate of a protein kinase activity is decreased during the S phase of the mitotic cell cycle.

Genes whose perturbation gives this phenotype (1):
- rad3 (ATR checkpoint kinase Rad3): rad3delta (deletion, Western blot assay) PMID:19037101

Further genes annotated to more specific terms (1):
- mus81 (Holliday junction resolvase subunit Mus81)

Identifier: FYPO:0004242
Synonyms: reduced protein kinase activity during mitotic S phase
Parent terms: is a decreased protein kinase activity during mitotic interphase
Child terms with annotated genes: decreased protein kinase activity during mitotic S phase during cellular response to DNA damage (2)
